Relations of Homo sapiens CAPN9 in curated interaction databases, through Pathway Commons

CAPN9 interacts with GSTO1 (BioGRID) [PMID 26344197]; MPI (BioGRID) [PMID 26344197]; PARN (HPRD) [PMID 15231747]; PRKN (BioGRID) [PMID 35509820].